Phenotype: epididymis degeneration
Species: Mus musculus
Database: Mouse Genome Informatics, Mammalian Phenotype annotations of single-gene genotypes
Description: pathological deterioration of the elongated structure connected to the posterior surface of the testis that transports, stores, and matures spermatozoa between testis and vas deferens
Identifier: MP:0004935
Synonyms: epididymal degeneration
Parent terms: is a abnormal epididymis morphology
Child terms with annotated genes: epididymis epithelium degeneration (2)

Genes whose perturbation gives this phenotype (4):
- Kit (Kit proto-oncogene receptor tyrosine kinase): Kit<W>/Kit<W-v> PMID:37095084
- Nell2 (NEL-like 2): Nell2<em1Osb>/Nell2<em1Osb> PMID:37095084
- Nicol1 (NELL2 interacting cell ontogeny regulator 1): Nicol1<em1Osb>/Nicol1<em1Osb> PMID:37095084
- Ros1 (Ros1 proto-oncogene, receptor tyrosine kinase): Ros1<em1Osb>/Ros1<em1Osb> PMID:37095084

Further genes annotated to more specific terms (2):
- Bmp8a (bone morphogenetic protein 8a)
- Mfge8 (milk fat globule EGF and factor V/VIII domain containing)
